Transcription factor: KMT2A (lysine methyltransferase 2A)
Species: Homo sapiens
Database: ChEA3 tissue library, skin
Content: genes co-expressed with the factor in samples of this tissue

Co-expressed genes (300):
SMG1, KMT2C, NOTCH2NLA, NKTR, ASH1L, TIGD1, BIRC6, HECTD4, NAIP, RBM33, SMG1P3, DDX17, TRRAP, UBR4, USP34, NR2C2, PRRC2C, SMG1P1, RP11-124L9.2, SPDYE16, AKAP13, ELMO1, PARP8, BOD1L1, UTRN,
BPTF, NPIPB4, SYNRG, NIPBL, NF1, NCOR1, ZBTB37, CHD6, LRRC37A4P, ZZEF1, HUWE1, CHD2, ERVW-1, RP11-848G14.5, MPV17L, WASH5P, HERC1, PCNX1, MDM4, ZNF207, DNHD1, THADA, POLR2J3, CFLAR, MYSM1,
UBR5, MON2, MACF1, FNBP4, LRRC37A2, SSH2, OGT, DMTF1, STARD9, SPG11, TAOK1, CCDC125, ATXN7, TUT4, VPS13C, TSHZ2, VPS13D, MYCBP2, RBM5, B4GALNT2, AP000769.1, REL, STAG3, GOLGA2P5, ATM,
ANKHD1, RALGAPB, HELB, SFMBT2, ARID1B, MED13L, BLTP1, EP300, HLA-DQA1, POLR2J2, UNC80, ANKRD17, BTAF1, KMT2D, APOL4, SETD5, CEP350, TNRC6A, SCAF11, SMG1P5, GATAD2B, SECISBP2, FRYL, TNRC6B, NFAT5,
UBN2, POU2F1, PDSS1P1, PHF3, KAT6A, TRIM66, ZNF638, SPEN, CEP192, RNF213, ZNF445, LRBA, POGZ, BRAF, AP000347.2, SMAD2, NSD1, ZNF562, CIITA, NPIPB5, TET2, SON, KCNB1, NBPF19, HIVEP3,
MYORG, ITPR2, RFX7, USP24, SETD2, CYB5R4, WNK1, AGO3, PFN1P2, BAZ2B, VPS13A, SHROOM4, FMNL3, WDR7, ZBED6, PCM1, CCDC144BP, PPP1R12B, KDM4C, CNTRL, SYNE2, SMCHD1, ZNF621, TAS2R3, ZNF655,
ST8SIA4, TMEM63A, NBPF1, ELK4, RYR2, WDFY3, IGFL4, ZNF670-ZNF695, CLEC2D, DENND11, RAPGEF6, PRR14L, KDM5A, HELZ, MGA, ANK3, BRWD1, DENND4C, ATR, HERC2P2, KIAA1328, SCART1, MED13, NCKAP1L, SOS1,
SFT2D2, NUTM2D, CDK12, GADL1, ZNF519, AVL9, DOCK8, DOCK4, ZNF814, FAM241A, RP11-1023L17.1, ZFC3H1, PDPR, RALGAPA1, CECR7, GOLGA8A, SETX, LNPEP, RBM28, SYNE3, VPS13B, ZNF587, DIDO1, ACSF3, RESF1,
MSI2, RP11-188C12.2, RP11-252A24.2, CPLANE1, ACP6, SRGAP2, PARGP1, MARF1, KANSL1, LUC7L, CLASP1, SYNE1, ZNF506, HERC2P9, TRAF3IP3, HERC2, BCAS3, TPR, METTL21AP1, TTC34, GPATCH2L, LDLRAD4, ACOT11, NFX1, NSUN5P1,
ANKH, WDR27, TAS2R30, ARHGEF9, LRCH3, PRKDC, RBM39, ZNF493, AL023806.1, ZNF609, PHYKPL, DPY19L3, COA1, RPL32P3, ATXN3, PNISR, TEX9, ARHGAP4, PEAK1, IL16, SNX18P3, ZNF75BP, SCAND2P, TANC2, AKNA,
ANKRD36, KATNAL2, MAPKAPK5, PHF14, RICTOR, DNM1, MLLT6, TTC17, TCF7, SFSWAP, RP11-488L18.4, AC008072.1, CHD9, NUP214, NOPCHAP1, CTD-2553L13.7, C12orf76, WDR26, TBC1D8, ANKRD12, SRSF11, NFATC2, MAVS, POLR1HASP, ZNF460,
PTPRC, CCNL2P1, ZNF736, WDFY2, CD84, ATF7IP, GOLGA2P11, CD96, KYNU, CEP68, HTT, FNTA, SHISA9, SPATA13, HMBOX1, CTD-2554C21.2, DCAF16, ASXL2, MEGF11, PRKCH, RNF169, PPFIBP1, SPDYE2, WTIP, ENOSF1
